Set: arousal
Species: Homo sapiens
Database: Harmonizome dataset GeneRIF Biological Term Annotations
Set type: biological term
Association: gene-biological term associations from literature-supported statements describing functions of genes
Measurement: association by literature curation

Genes (15):
- DRD4 (dopamine receptor D4)
- SLC6A4 (solute carrier family 6 member 4)
- HCRT (hypocretin neuropeptide precursor)
- KDM1A (lysine demethylase 1A)
- ADRA2B (adrenoceptor alpha 2B)
- AMY1A (amylase alpha 1A)
- CLOCK (clock circadian regulator)
- AKT1 (AKT serine/threonine kinase 1)
- ARG2 (arginase 2)
- SLC5A7 (solute carrier family 5 member 7)
- COMT (catechol-O-methyltransferase)
- NPS (neuropeptide S)
- BDNF (brain derived neurotrophic factor)
- NPSR1 (neuropeptide S receptor 1)
- FAAH (fatty acid amide hydrolase)
